Organism: Homo sapiens
Source: Orphanet rare diseases and associated genes

Associated genes (1):
- PLCB3 (phospholipase C beta 3): disease-causing germline mutation(s), PMID:29122926

Disease: Spondylometaphyseal dysplasia-corneal dystrophy syndrome
A rare genetic multiple congenital anomalies/dysmorphic syndrome characterized by developmental delay with intellectual disability, postnatal growth deficiency causing profound limb shortening with proximal and distal segments involvement, narrow chest, abnormalities of the spine, pelvis, and metaphyses, corneal clouding, and patent ductus arteriosus. Dysmorphic facial features include hypertelorism, prominent eyes, depressed nasal bridge, and short upturned nose.
Identifier: ORPHA:589435
Parent terms: is a Rare syndrome with cardiac malformations; is a Spondylometaphyseal dysplasia; is a Multiple congenital anomalies/dysmorphic syndrome-intellectual disability; is a Genetic multiple congenital anomalies/dysmorphic syndrome-intellectual disability; is a Syndromic corneal dystrophy
